GO term: positive regulation of collecting lymphatic vessel constriction
Species: Rattus norvegicus
Database: Gene Ontology annotations
Description: Any process that activates or increases the frequency, rate or extent of collecting lymphatic vessel constriction.
Identifier: GO:1903816
Synonyms: positive regulation of lymphatic vessel myogenic constriction; up regulation of collecting lymphatic vessel constriction; up regulation of lymphatic vessel myogenic constriction; up-regulation of collecting lymphatic vessel constriction; up-regulation of lymphatic vessel myogenic constriction; upregulation of collecting lymphatic vessel constriction
Parent terms: is a positive regulation of multicellular organismal process; is a regulation of collecting lymphatic vessel constriction
Regulates: positively regulates collecting lymphatic vessel constriction
Aspect: biological process
Evidence codes: IDA direct assay

Genes annotated directly (1):
- Nppb (natriuretic peptide B): involved in, IDA PMID:23897233
